Organism: Mus musculus
Source: miEAA, miRWalk GO mature

microRNAs (3):
- mmu-miR-223-3p
- mmu-miR-149-5p
- mmu-miR-758-3p

microRNA set: GO0004689 phosphorylase kinase activity
